Organism: Homo sapiens
Source: Harmonizome dataset DrugBank Drug Targets
Set type: drug
Association: protein-drug associations by manual literature curation
Measurement: association by literature curation

Genes (15):
- ADRA2B (adrenoceptor alpha 2B)
- SLC22A5 (solute carrier family 22 member 5)
- CYP3A5 (cytochrome P450 family 3 subfamily A member 5)
- ADRA2A (adrenoceptor alpha 2A)
- CYP1A2 (cytochrome P450 family 1 subfamily A member 2)
- SLC22A4 (solute carrier family 22 member 4)
- ADRA1D (adrenoceptor alpha 1D)
- CYP1A1 (cytochrome P450 family 1 subfamily A member 1)
- SLC22A1 (solute carrier family 22 member 1)
- ABCB1 (ATP binding cassette subfamily B member 1)
- CYP2D6 (cytochrome P450 family 2 subfamily D member 6 (gene/pseudogene))
- SLC22A3 (solute carrier family 22 member 3)
- ADRA2C (adrenoceptor alpha 2C)
- ADRA1A (adrenoceptor alpha 1A)
- ADRA1B (adrenoceptor alpha 1B)

Gene set: Clonidine
Link: http://www.drugbank.ca/drugs/DB00575
